Disease: autosomal recessive nonsyndromic deafness 86
Species: Homo sapiens
Database: Alliance of Genome Resources disease annotations
Description: An autosomal recessive nonsyndromic deafness that has material basis in mutation in the TBC1D24 gene on chromosome 16p13.
Identifier: DOID:0110532
Synonyms: autosomal recessive deafness 86; AUTOSOMAL RECESSIVE NONSYNDROMIC HEARING LOSS 86; DFNB86
Parent terms: is a autosomal recessive nonsyndromic deafness
Evidence codes: IAGP association of genotype and phenotype; IEA electronic annotation

Associated genes (1):
- TBC1D24 (TBC1 domain family member 24): implicated via orthology, IEA based on Tbc1d24 (Mmu) | implicated, IAGP
